upper eyelid mesenchyme
Mus musculus, Alliance of Genome Resources curated wild-type expression

Identifier: EMAPA:17836
Parent terms: is a eyelid mesenchyme; part of upper eyelid
Aspect: anatomical structure

Genes expressed here (13):
- Enpp2 (ectonucleotide pyrophosphatase/phosphodiesterase 2): (TS21, RNA in situ) PMID:17366625
- Fgf10 (fibroblast growth factor 10): (TS21, RNA in situ) PMID:19389375; (TS22, RNA in situ) PMID:19389375
- Fgfr2 (fibroblast growth factor receptor 2): (TS22, RNA in situ) PMID:19389375; (TS23, RNA in situ) PMID:19389375
- Lgr4 (leucine-rich repeat-containing G protein-coupled receptor 4): (TS22, knock-in reporter) PMID:18487371
- Mapk1 (mitogen-activated protein kinase 1): (TS22, immunohistochemistry) PMID:24055172
- Mapk3 (mitogen-activated protein kinase 3): (TS22, immunohistochemistry) PMID:24055172
- Nr3c1 (nuclear receptor subfamily 3, group C, member 1): (TS23, immunohistochemistry); (TS22, immunohistochemistry)
- Osr2 (odd-skipped related 2): (TS21, RNA in situ) PMID:19389375; (TS21, knock-in reporter) PMID:19389375
- Pdgfra (platelet derived growth factor receptor, alpha polypeptide): (TS22, RNA in situ) PMID:1451656
- Prrx2 (paired related homeobox 2): (TS22, RNA in situ) PMID:1680375
- Runx1 (runt related transcription factor 1): (TS22, immunohistochemistry) PMID:11731260
- Runx3 (runt related transcription factor 3): (TS22, immunohistochemistry) PMID:11731260
- Tbx2 (T-box 2): (TS22, RNA in situ) PMID:11726608
